# microtubule bundle formation (GO:0001578)

Organism: Mus musculus
Source: miEAA, GO Annotations indirect mature

microRNAs (100):
- mmu-miR-3470b
- mmu-miR-5127
- mmu-miR-1946a
- mmu-miR-344d-3p
- mmu-miR-5101
- mmu-miR-1894-3p
- mmu-miR-363-5p
- mmu-miR-669c-3p
- mmu-miR-1946b
- mmu-miR-105
- mmu-miR-410-3p
- mmu-miR-677-5p
- mmu-miR-374b-5p
- mmu-miR-546
- mmu-miR-15a-5p
- mmu-miR-669b-5p
- mmu-miR-302d-3p
- mmu-miR-34a-5p
- mmu-miR-5135
- mmu-miR-3082-5p
- mmu-miR-129-2-3p
- mmu-miR-1933-3p
- mmu-miR-298-5p
- mmu-miR-144-3p
- mmu-miR-1981-5p
- mmu-miR-205-5p
- mmu-miR-759
- mmu-miR-3473c
- mmu-miR-3070-2-3p
- mmu-miR-30e-5p
- mmu-miR-429-3p
- mmu-miR-129-1-3p
- mmu-miR-1896
- mmu-miR-434-3p
- mmu-miR-17-5p
- mmu-miR-139-5p
- mmu-miR-34c-5p
- mmu-miR-380-5p
- mmu-miR-466q
- mmu-miR-136-5p
- mmu-miR-883a-5p
- mmu-miR-302b-3p
- mmu-miR-369-3p
- mmu-miR-294-3p
- mmu-miR-467f
- mmu-miR-295-3p
- mmu-miR-149-5p
- mmu-miR-362-5p
- mmu-miR-223-3p
- mmu-miR-804
- mmu-miR-302a-3p
- mmu-miR-539-5p
- mmu-miR-190a-5p
- mmu-miR-3070-3p
- mmu-miR-449c-5p
- mmu-miR-297a-5p
- mmu-miR-324-3p
- mmu-miR-340-5p
- mmu-miR-143-3p
- mmu-miR-709
- mmu-miR-1195
- mmu-miR-150-5p
- mmu-miR-19b-3p
- mmu-miR-377-3p
- mmu-miR-453
- mmu-miR-449a-5p
- mmu-miR-34b-5p
- mmu-miR-101b-3p
- mmu-miR-541-5p
- mmu-miR-344e-3p
- mmu-miR-3087-3p
- mmu-miR-3085-3p
- mmu-miR-124-3p
- mmu-miR-706
- mmu-miR-200c-3p
- mmu-miR-3064-5p
- mmu-miR-24-3p
- mmu-miR-5125
- mmu-miR-466f-3p
- mmu-miR-362-3p
- mmu-miR-1199-5p
- mmu-miR-3110-5p
- mmu-miR-301b-3p
- mmu-miR-665-3p
- mmu-miR-129-5p
- mmu-miR-425-5p
- mmu-miR-200b-3p
- mmu-miR-1971
- mmu-miR-26a-5p
- mmu-miR-3066-5p
- mmu-miR-449b
- mmu-miR-9-5p
- mmu-miR-337-5p
- mmu-miR-101a-3p
- mmu-miR-1958
- mmu-miR-146a-5p
- mmu-miR-758-3p
- mmu-miR-291a-3p
- mmu-miR-329-3p
- mmu-miR-3089-5p
